Set: g-protein coupled receptor dimeric complex
Species: Homo sapiens
Database: Harmonizome dataset COMPARTMENTS Text-mining Protein Localization Evidence Scores
Description: A protein complex that contains two G-protein coupled receptors. (Gene Ontology, GO_0038037)
Set type: cellular component
Association: protein-cellular component associations from automated text-mining of biomedical literature
Measurement: association by text-mining

Genes (35):
RTP4 OPRD1 RHO SSTR5 LTB4R RGS20 GRM2 OPRK1 DRD2 CYSLTR2 SSTR4 APLNR SSTR1 OPRM1 CALCRL GRM4 ADRA2A FPR2 SOD1 ADORA2A ADRB2 CASR PTGIR ADORA1 CCR5
OXTR TPM3 GRM5 MBTPS1 CNR1 SST LYZ GHSR KNG1 CXCR4
